Transcription factor: ZNF768 (zinc finger protein 768)
Species: Homo sapiens
Database: ChEA3 tissue library, lymphatic
Content: genes co-expressed with the factor in samples of this tissue

Co-expressed genes (300):
TSR3, ZNF787, SOX12, C8orf82, ZNF579, SDF4, NAGLU, CPTP, RAB11B, LRRC73, CDC42EP1, CENPB, SCAMP4, PRKACA, ECI1, SEZ6L2, MTG2, ENDOG, NR2F6, NCLN, MAP2K2, PRKCSH, ZNF512B, RFNG, PLPPR2,
TRAP1, FAM174C, VARS1, NHERF2, PHETA1, FAM20C, IGFBP4, ABHD8, CDC34, ANGPTL4, FIZ1, PIGQ, FAM234A, SPR, RCN3, PTDSS2, ENTR1, SLC25A1, AURKAIP1, LTBR, DAP, MRPL24, TPRN, CLUH, TGFBR3L,
RILP, DOHH, NECAB3, FAHD1, APOE, SLC39A7, ISOC2, GPX1, SIGMAR1, DVL1, HGH1, MATCAP1, YIF1A, ZFTRAF1, ABHD12, ARPC1A, WDR13, UBALD1, VPS4A, CYC1, CCDC9B, BSG, PPP1R14B, IL17RC, MRPS34,
TAF6L, SCAF1, IER5L, P4HB, PHC2, FAM50A, QTRT1, PTGES2, MGAT4B, DOK4, GRINA, NOC2L, CTB-50L17.10, MMP15, SLC38A10, SLC39A1, ZNF703, PIK3R2, TMEM129, SLC27A4, NNMT, SGTA, MRPL12, GPC1, RTL8C,
IRAK1, HRAS, SLC67A1-AS, MRPL41, RTKN, SHROOM1, CYTH2, OBSL1, ZNF598, SLC33A2, RNF208, CD99L2, KIAA2013, ARHGEF10L, TMEM198, TMEM205, TOLLIP, PRDX6, ERGIC1, SDSL, PPP1R26, ATAD3A, FGFR4, EVA1B, GPR37,
ATOH7, CTB-96E2.2, TMPRSS9, APOC1, MBD3, FNDC4, CDIPT, FBXL6, MGST1, C1orf122, ASPHD1, FBXO17, CHPF, CBX8, RTL8B, SHARPIN, SCARB1, DRC4, B3GALT6, QPRT, FZD2, STRADB, NACC1, LRRC20, ARHGAP39,
ACY1, EVA1A, VWA1, CST3, DAPK3, ZNF837, SDS, CHCHD10, MLF2, DECR2, GCKR, NOL3, TIMM44, STX10, POR, CDC37, FH, NFE2L1, RER1, UBXN6, HMGCL, STRN4, BOP1, INF2, GNA11,
PC, RHOD, PIERCE1, CISD3, LBP, SELENOO, MSRB2, MST1, BOK, CCDC106, RAB5IF, RAB11FIP3, HYAL1, CYP2C18, RETSAT, PRDX4, PAK4, MPND, TELO2, NUDT8, RNF187, APCS, PSMD3, TRAF7, AVEN,
MSRB1, DUS1L, CAMSAP3, DEFB1, AGPAT1, ADAMTS13, YKT6, NME4, SLC17A9, MYDGF, IDUA, CTSZ, SCARF2, TMEM150A, UBTD1, APOB, C5, PCDHGC3, C1orf53, C9orf50, RIDA, TMEM9, METRN, C4A, SLC2A4RG,
ASL, COL18A1, SP5, CHRD, MCRIP2, SLC16A14, CEBPB, ABCB6, ZNF511-PRAP1, SDCBP2, RHBDF1, CLEC11A, MRPL4, MGLL, BRI3, SLX9, PMPCA, AGT, PLOD3, DNER, ABCC2, RAB13, VTN, ASPG, CEP170B,
NUCB1, TTLL12, UBAC1, C1QTNF12, ANTKMT, ITIH4, CPS1, MYPOP, NAGS, CHMP4B, PCBD1, SLC2A9, SPX, SALL1, PCK1, MLLT1, H6PD, EIF5A, ALAD, MPZ, KIFC2, ARMC6, RXRA, TYMP, FGA,
PLXNB1, SLC67A1, C2orf72, BMP1, THY1, SERINC2, PRR22, MUC13, KIFC3, SLC5A6, ASPSCR1, GOT1, NGEF, GPT, MICALL2, MPST, SDC1, MRPL28, ADI1, TMEM151A, TRIM8, SLC39A13, GPR137, FAM167B, C4B
